# gga-miR-6702-5p

Organism: Gallus gallus
Source: miRDB v6.0
Method: targets predicted by MirTarget, scored from 50 to 100; a score above 80 is most likely real

Predicted targets, score 80 to 90 (10):
- CDC73 (cell division cycle 73)
- COBL (cordon-bleu WH2 repeat protein)
- EIF2AK3 (eukaryotic translation initiation factor 2 alpha kinase 3)
- GNS (glucosamine (N-acetyl)-6-sulfatase)
- PTGFR (prostaglandin F receptor)
- RAB11AL (RAB11A like member RAS oncogene family)
- RNF38 (ring finger protein 38)
- VCAN (versican)
- VPS13A (vacuolar protein sorting 13 homolog A)
- ZBTB2 (zinc finger and BTB domain containing 2)

Predicted targets, score 90 to 100 (2):
- DNM1 (dynamin 1)
- EIF2AK4 (eukaryotic translation initiation factor 2 alpha kinase 4)

Transcript models since retired from RefSeq, score 80 or more (7):
XM_015280480, XM_015282315, XM_015282317, XM_015282318, XM_015282319, XM_015290822, XM_015293603
